Organism: Mus musculus
Source: MSigDB 2026.2.Mm, Mammalian Phenotype Ontology

Members (6):
- Fbln1 (fibulin 1)
- Eya1 (EYA transcriptional coactivator and phosphatase 1)
- Chtop (chromatin target of PRMT1)
- Thra (thyroid hormone receptor alpha)
- Ece1 (endothelin converting enzyme 1)
- Chrd (chordin)

Gene list: MP_THYROID_GLAND_HYPOPLASIA
decrease in the number of normal cells in normal arrangement in the thyroid gland, typically resulting in decreased size
Exact source: MP:0003499
